Organism: Mus musculus
Source: Enrichr library MGI Mammalian Phenotype 2017
Set type: genes associated with a phenotype

Genes (41):
Farp2, Ccr2, C3, Spp1, Npy2r, Tnfrsf11a, Plcg2, Rgs10, Tmem64, Dmp1, Pth, Tnfsf11, C5ar1, Camk4, Sparc, Hivep3, Pthlh, Kl, Fos, Nos2, Cyp27b1, Mitf, Ibsp, CTSV, Gpr55,
Thra, Sqstm1, Sostdc1, Lrp5, Rassf2, Esrra, Ly6a, Nfkb1, Ager, Col10a1, Cebpb, Mc4r, Cd47, Mmp2, Gab2, Csf1

Gene list: MP:0004985 decreased osteoclast cell number
